regulation of regulatory ncRNA processing
Gallus gallus, Gene Ontology annotations

Any process that modulates the frequency, rate or extent of regulatory non-coding RNA processing.

Identifier: GO:0070920
Synonyms: regulation of gene silencing by RNA, production of guide RNA; regulation of gene silencing by RNA, production of small RNA
Parent terms: is a regulation of gene silencing by regulatory ncRNA; is a regulation of primary metabolic process
Regulates: regulates regulatory ncRNA processing
Child terms with annotated genes: regulation of siRNA processing (1); regulation of miRNA processing (7)
Aspect: biological process
Evidence codes: IBA biological aspect of ancestor

Genes annotated directly (1):
- TARBP2 (TARBP2, RISC loading complex RNA binding subunit): involved in, IBA

Further genes annotated to more specific terms (6):
A0A8V0ZRA9 LIN28A DGCR8 STAT3 BCDIN3D BMP4
